Inositol Phosphate Metabolism
Mus musculus, SMPDB, Enrichment Map gene sets

Identifier: SMP0000462
Note: members projected from human orthologs

Genes (13):
- Impa1 (inositol (myo)-1(or 4)-monophosphatase 1)
- Inpp1 (inositol polyphosphate-1-phosphatase)
- Inpp4a (inositol polyphosphate-4-phosphatase, type I)
- Inpp4b (inositol polyphosphate-4-phosphatase, type II)
- Ip6k1 (inositol hexaphosphate kinase 1)
- Ipmk (inositol polyphosphate multikinase)
- Ippk (inositol 1,3,4,5,6-pentakisphosphate 2-kinase)
- Isyna1 (myo-inositol 1-phosphate synthase A1)
- Itpk1 (inositol 1,3,4-triphosphate 5/6 kinase)
- Itpka (inositol 1,4,5-trisphosphate 3-kinase A)
- Minpp1 (multiple inositol polyphosphate histidine phosphatase 1)
- Nudt3 (nudix hydrolase 3)
- Ppip5k1 (diphosphoinositol pentakisphosphate kinase 1)
